Disease: autosomal dominant sensory ataxia 1
Species: Xenopus tropicalis
Database: Alliance of Genome Resources disease annotations
Description: A hereditary ataxia characterized by gait difficulty and instability especially in dark conditions resulting from sensory loss in the extremities and without cerebellar involvement that has material basis in heterozygous mutations in the RNF170 gene on chromosome 8.
Identifier: DOID:0111170
Synonyms: ADSA; SNAX1
Parent terms: is a autosomal dominant disease; is a hereditary ataxia
Evidence codes: IEA electronic annotation

Associated genes (1):
- rnf170 (ring finger protein 170): implicated via orthology, IEA based on RNF170 (Hsa)
